Curated Gene Ontology annotations of one organism
Evidence codes: IDA direct assay; NAS non-traceable author statement

L-ascorbate peroxidase activity (molecular function, GO:0016688)
- O04873 (L-ascorbate peroxidase): enables, NAS PMID:8673346

chloroplast stromal thylakoid (cellular component, GO:0009533)
- O04873: located in, IDA PMID:9287110

chloroplast thylakoid membrane (cellular component, GO:0009535)
- O04873: located in, IDA PMID:8673346

Organism: Cucurbita hybrid cultivar
